Spliceosome complex intermediates (SPL-INT)
Drosophila melanogaster, FlyBase gene groups

Identifier: FBgg0000537
Parent terms: subgroup of Spliceosomal complexes (SPL-C)
Child terms with annotated genes: Spliceosome complex p (SLP-C-P) (86); Spliceosome complex c (SPL-C-C) (91); Spliceosome complex b (SPL-C-B) (91); Spliceosome complex a (SPL-C-A) (50)

Spliceosome complex p (SLP-C-P) (86):
abs, BCAS2, Brr2, Bx42, c12.1, cactin, Cdc2rk, Cdc5, CG10324, CG10907, CG11777, CG11839, CG11964, CG12259, CG12343, CG12818, CG13625, CG14641, CG15432, CG15525, CG16865, CG16890, CG17168, CG31368, CG3436,
CG3511, CG4849, CG4935, CG5808, CG5986, CG6015, CG6179, CG7483, CG7974, CG9667, crn, cyp33, Cypl, Es2, fand, Hsc70-1, l(1)10Bb, l(2)37Cb, mago, mdlc, ncm, noi, pea, Phf5a, Prp19,
Prp8, Sf3a1, Sf3a2, Sf3b1, Sf3b2, Sf3b3, Sf3b5, Sf3b6, Slu7, SmB, SmD1, SmD2, SmD3, SmE, SmF, snRNA:U2:14B, snRNA:U2:34ABa, snRNA:U2:34ABb, snRNA:U2:34ABc, snRNA:U2:38ABa, snRNA:U2:38ABb, snRNA:U5:14B, snRNA:U5:23D, snRNA:U5:34A, snRNA:U5:35D,
snRNA:U5:38ABa, snRNA:U5:38ABb, snRNA:U5:63BC, snRNA:U6:96Aa, snRNA:U6:96Ab, snRNA:U6:96Ac, SNRPG, Spx, Tango4, tsu, U2A

Spliceosome complex c (SPL-C-C) (91):
- CG4935 (uncharacterized protein)
- noi (noisette)
- Bin1 (Bicoid interacting protein 1)
- Bx42 (Bx42)
- snRNA:U5:34A (small nuclear RNA U5 at 34A)
- snRNA:U5:38ABa (small nuclear RNA U5 at 38AB a)
- CG31368 (uncharacterized protein)
- CG3511 (uncharacterized protein)
- Hsc70-1 (Heat shock protein 70 cognate 1)
- CG17168 (uncharacterized protein)
- CG10907 (uncharacterized protein)
- Cypl (Cyclophilin-like)
- CG15432 (uncharacterized protein)
- CG12818 (uncharacterized protein)
- CG14641 (uncharacterized protein)
- snRNA:U2:34ABc (small nuclear RNA U2 at 34AB c)
- Sf3a2 (Splicing factor 3a subunit 2)
- snRNA:U6:96Ab (small nuclear RNA U6 at 96A b)
- CG10466 (uncharacterized protein)
- snRNA:U5:23D (small nuclear RNA U5 at 23D)
- SmD1 (Small ribonucleoprotein particle protein SmD1)
- abs (abstrakt)
- Prp18 (Prp18)
- snRNA:U5:63BC (small nuclear RNA U5 at 63BC)
- CG10324 (uncharacterized protein)
- CG16890 (uncharacterized protein)
- Sf3b5 (Splicing factor 3b subunit 5)
- cactin (cactin)
- snRNA:U2:38ABa (small nuclear RNA U2 at 38AB a)
- CG12343 (uncharacterized protein)
- SmE (Small ribonucleoprotein particle protein SmE)
- l(2)37Cb (lethal (2) 37Cb)
- BCAS2 (BCAS2)
- Sf3b3 (Splicing factor 3b subunit 3)
- l(1)10Bb (lethal (1) 10Bb)
- Sf3b1 (Splicing factor 3b subunit 1)
- Prp8 (pre-mRNA processing factor 8)
- SmF (Small ribonucleoprotein particle protein SmF)
- CG4849 (uncharacterized protein)
- CG6015 (uncharacterized protein)
- snRNA:U6:96Ac (small nuclear RNA U6 at 96A c)
- CG6179 (uncharacterized protein)
- CG11777 (uncharacterized protein)
- snRNA:U5:38ABb (small nuclear RNA U5 at 38AB b)
- mdlc (midlife crisis)
- crn (crooked neck)
- CG12259 (uncharacterized protein)
- tsu (tsunagi)
- CG3225 (uncharacterized protein)
- Sf3b2 (Splicing factor 3b subunit 2)
- ncm (nucampholin)
- snRNA:U2:34ABb (small nuclear RNA U2 at 34AB b)
- snRNA:U2:38ABb (small nuclear RNA U2 at 38AB b)
- SNRPG (Small nuclear ribonucleoprotein G)
- snRNA:U2:34ABa (small nuclear RNA U2 at 34AB a)
- Cdc5 (Cell division cycle 5)
- CG9667 (uncharacterized protein)
- SmD2 (Small ribonucleoprotein particle protein SmD2)
- CG7974 (uncharacterized protein)
- CG11839 (uncharacterized protein)
- Phf5a (PHD finger protein 5a)
- CG7483 (uncharacterized protein)
- U2A (U2A)
- CG13625 (uncharacterized protein)
- Es2 (Es2)
- Tango4 (Transport and Golgi organization 4)
- CG3436 (uncharacterized protein)
- mago (mago nashi)
- fand (fandango)
- Prp19 (Pre-RNA processing factor 19)
- SmD3 (Small ribonucleoprotein particle protein SmD3)
- snRNA:U5:35D (small nuclear RNA U5 at 35D)
- Sf3b6 (Splicing factor 3b subunit 6)
- cyp33 (cyclophilin-33)
- pea (peanuts)
- Slu7 (Slu7)
- Cdc2rk (Cdc2-related kinase)
- Brr2 (Brr2 U5 snRNP complex subunit)
- SmB (Small ribonucleoprotein particle protein SmB)
- Spx (Spliceosomal protein on the X)
- CG8833 (uncharacterized protein)
- CG5808 (uncharacterized protein)
- snRNA:U5:14B (small nuclear RNA U5 at 14B)
- Sf3a1 (Splicing factor 3a subunit 1)
- CG16865 (uncharacterized protein)
- CG5986 (uncharacterized protein)
- CG15525 (uncharacterized protein)
- c12.1 (c12.1)
- CG11964 (uncharacterized protein)
- snRNA:U2:14B (small nuclear RNA U2 at 14B)
- snRNA:U6:96Aa (small nuclear RNA U6 at 96A a)

Spliceosome complex b (SPL-C-B) (91):
- hoip (hoi-polloi)
- snRNA:U2:34ABc (small nuclear RNA U2 at 34AB c)
- Smu1 (Smu1 spliceosomal factor)
- CG2021 (uncharacterized protein)
- snRNP-U1-70K (small ribonucleoprotein particle U1 subunit 70K)
- snRNA:U1:95Ca (small nuclear RNA U1 at 95C a)
- CG4849 (uncharacterized protein)
- CG10418 (uncharacterized protein)
- snRNA:U5:35D (small nuclear RNA U5 at 35D)
- Sf3b5 (Splicing factor 3b subunit 5)
- Usp39 (Ubiquitin specific protease 39)
- Sf3a2 (Splicing factor 3a subunit 2)
- snRNA:U5:38ABb (small nuclear RNA U5 at 38AB b)
- CG31368 (uncharacterized protein)
- CG10333 (uncharacterized protein)
- Dhx15 (DEAH-box helicase 15)
- CG17768 (uncharacterized protein)
- snRNA:U2:38ABa (small nuclear RNA U2 at 38AB a)
- snRNA:U6:96Ac (small nuclear RNA U6 at 96A c)
- snRNA:U5:63BC (small nuclear RNA U5 at 63BC)
- c12.1 (c12.1)
- CG6686 (uncharacterized protein)
- CG4291 (uncharacterized protein)
- Spx (Spliceosomal protein on the X)
- snRNA:U4:39B (small nuclear RNA U4 at 39B)
- LSm7 (Like Sm 7)
- Cypl (Cyclophilin-like)
- Prp8 (pre-mRNA processing factor 8)
- SmB (Small ribonucleoprotein particle protein SmB)
- Sf3b3 (Splicing factor 3b subunit 3)
- Cdc5 (Cell division cycle 5)
- fand (fandango)
- Prp3 (Precursor RNA processing 3)
- Sf3b2 (Splicing factor 3b subunit 2)
- CG14641 (uncharacterized protein)
- SmD2 (Small ribonucleoprotein particle protein SmD2)
- Prp38 (pre-mRNA processing factor 38)
- snRNA:U6:96Ab (small nuclear RNA U6 at 96A b)
- snRNA:U2:14B (small nuclear RNA U2 at 14B)
- snRNA:U1:95Cc (small nuclear RNA U1 at 95C c)
- snRNA:U5:14B (small nuclear RNA U5 at 14B)
- SNRPG (Small nuclear ribonucleoprotein G)
- Prp31 (Pre-mRNA processing factor 31)
- Prp19 (Pre-RNA processing factor 19)
- snRNA:U2:34ABb (small nuclear RNA U2 at 34AB b)
- beag (beag)
- CG11964 (uncharacterized protein)
- snRNA:U6:96Aa (small nuclear RNA U6 at 96A a)
- snRNA:U1:21D (small nuclear RNA U1 at 21D)
- Tango4 (Transport and Golgi organization 4)
- SmD3 (Small ribonucleoprotein particle protein SmD3)
- crn (crooked neck)
- snRNA:U5:34A (small nuclear RNA U5 at 34A)
- CG17266 (uncharacterized protein)
- snRNP-U1-C (small ribonucleoprotein particle U1 subunit C)
- Dim1 (Dim1)
- Mfap1 (Microfibril-associated protein 1)
- CG2685 (uncharacterized protein)
- CG5808 (uncharacterized protein)
- snRNA:U4:38AB (small nuclear RNA U4 at 38AB)
- Sf3b1 (Splicing factor 3b subunit 1)
- SmE (Small ribonucleoprotein particle protein SmE)
- SmD1 (Small ribonucleoprotein particle protein SmD1)
- noi (noisette)
- snRNA:U2:38ABb (small nuclear RNA U2 at 38AB b)
- Prp6 (pre-mRNA processing factor 6)
- snRNA:U4:25F (small nuclear RNA U4 at 25F)
- CG9344 (uncharacterized protein)
- U4-U6-60K (U4-U6 small nuclear riboprotein factor 60K)
- l(1)10Bb (lethal (1) 10Bb)
- sip1 (septin interacting protein 1)
- SmF (Small ribonucleoprotein particle protein SmF)
- snRNA:U5:23D (small nuclear RNA U5 at 23D)
- Sf3a1 (Splicing factor 3a subunit 1)
- CG6610 (uncharacterized protein)
- CG3436 (uncharacterized protein)
- Phf5a (PHD finger protein 5a)
- Brr2 (Brr2 U5 snRNP complex subunit)
- snRNA:U5:38ABa (small nuclear RNA U5 at 38AB a)
- BCAS2 (BCAS2)
- snRNA:U1:95Cb (small nuclear RNA U1 at 95C b)
- Bx42 (Bx42)
- CG9667 (uncharacterized protein)
- snRNA:U1:82Eb (small nuclear RNA U1 at 82Eb)
- cyp33 (cyclophilin-33)
- CG11586 (uncharacterized protein)
- Sf3b6 (Splicing factor 3b subunit 6)
- U2A (U2A)
- LSm3 (Like Sm 3)
- snf (sans fille)
- snRNA:U2:34ABa (small nuclear RNA U2 at 34AB a)

Spliceosome complex a (SPL-C-A) (50):
- CG4119 (uncharacterized protein)
- noi (noisette)
- Spx (Spliceosomal protein on the X)
- snRNA:U2:34ABa (small nuclear RNA U2 at 34AB a)
- SmD3 (Small ribonucleoprotein particle protein SmD3)
- Sf3b6 (Splicing factor 3b subunit 6)
- sqd (squid)
- scaf6 (SR-related CTD associated factor 6)
- Sf3b2 (Splicing factor 3b subunit 2)
- U2af50 (U2 small nuclear riboprotein auxiliary factor 50)
- SmD2 (Small ribonucleoprotein particle protein SmD2)
- snRNA:U1:82Eb (small nuclear RNA U1 at 82Eb)
- snRNP-U1-70K (small ribonucleoprotein particle U1 subunit 70K)
- Sf3b5 (Splicing factor 3b subunit 5)
- Dhx15 (DEAH-box helicase 15)
- snRNA:U1:21D (small nuclear RNA U1 at 21D)
- CG31550 (uncharacterized protein)
- snRNA:U2:34ABc (small nuclear RNA U2 at 34AB c)
- U2A (U2A)
- snRNA:U2:38ABb (small nuclear RNA U2 at 38AB b)
- snRNA:U2:14B (small nuclear RNA U2 at 14B)
- snRNA:U2:34ABb (small nuclear RNA U2 at 34AB b)
- Phf5a (PHD finger protein 5a)
- Spf45 (Spf45)
- CG9346 (uncharacterized protein)
- Sf3b1 (Splicing factor 3b subunit 1)
- snf (sans fille)
- Hrb87F (Heterogeneous nuclear ribonucleoprotein at 87F)
- U2af38 (U2 small nuclear riboprotein auxiliary factor 38)
- Sf3b3 (Splicing factor 3b subunit 3)
- snRNA:U1:95Cc (small nuclear RNA U1 at 95C c)
- Spf30 (Splicing factor 30)
- SmB (Small ribonucleoprotein particle protein SmB)
- Sf3a2 (Splicing factor 3a subunit 2)
- CG4896 (uncharacterized protein)
- snRNA:U1:95Ca (small nuclear RNA U1 at 95C a)
- snRNA:U2:38ABa (small nuclear RNA U2 at 38AB a)
- SmD1 (Small ribonucleoprotein particle protein SmD1)
- SmE (Small ribonucleoprotein particle protein SmE)
- hfp (half pint)
- SNRPG (Small nuclear ribonucleoprotein G)
- CG4887 (uncharacterized protein)
- SF1 (Splicing factor 1)
- Prp5 (pre-mRNA processing factor 5)
- Hrb98DE (Heterogeneous nuclear ribonucleoprotein at 98DE)
- Prp40 (pre-mRNA processing factor 40)
- Sf3a1 (Splicing factor 3a subunit 1)
- SmF (Small ribonucleoprotein particle protein SmF)
- snRNP-U1-C (small ribonucleoprotein particle U1 subunit C)
- snRNA:U1:95Cb (small nuclear RNA U1 at 95C b)
